# ZNF792 (zinc finger protein 792)

Organism: Homo sapiens
Source: ChEA3 tissue library, all tissues
Content: genes co-expressed with the factor in samples of this tissue

Co-expressed genes (300):
RP4-800G7.3 RPS4Y2 NT5C2 KDM5D MTERF4 ZNF782 CBX3P4 RPL23AP73 GOLGA8H GLULP4 CCR6 TESPA1 RAB39B RP3-477M7.5 RP5-854E16.2 TRIM38 GRK5 ZBTB16 AC093850.1 GPR75-ASB3 CCDC197 ZNF345 PIWIL1 INVS ITPRIP
ADGRF1 RALB PTCHD3P1 PRB3 ATP10D DCP1B HHEX RPL5 MYD88 NARS2 BST1 H2BC21 ARL4AP1 AL021546.6 AC013264.1 TRADD RPL23AP8 RP11-529A4.4 ERLEC1 TRIM52 DAP UBE3A SNAP23 CCR2 ERN1
RP11-328C8.2 ADCK1 RP11-76E16.2 CXCR4 CRYL1 RASAL3 SMARCA2 LDLRAP1 ATG9B UTRN LRRTM4 ZNF407 CD69 RASA4DP ARAF COG5 ZNF174 DOCK11 CDC42SE2 BTG1 ATP5MC1P5 PAG1 GCSAML RP11-296O14.2 RP11-514P8.7
TMEM273 IRF9 RPS7P3 KARS1P3 MIX23P5 CGB2 H3C10 VRK2 PIK3IP1 NKTR CLCC1 ZNF680P1 GCSAM PTGER2 TMEM221 PPP1R2P1 MAP4K2 HSPE1P27 FES FCHSD2 MTND1P32 CDC40 GPR65 CTB-50L17.2 SLC5A4
CNST HERC1 MALT1 RHOF HACD4 CYP2AB1P TNFAIP3 PIK3CD AATF PIAS1 MKKS SNX2 H2AC6 CMTM7 CNOT8 TCF7 STING1 ZNF655 RP11-54C4.2 FAR2 TBC1D31 IKZF3 PPM1F N4BP2 KRT8P43
STK38 ETS1 RP11-564A8.8 CH17-264B6.4 BTF3P10 PSME4 MBNL1 ANKDD1B DAPK1 TPP1 TSNAX-DISC1 P2RX1 FAM117A MAP3K7CL PSMC1P12 MLLT10P1 COX4I1P1 PIP4K2A VPS13D RP11-296A18.5 TBC1D14 WHAMMP2 GIMAP1 IQGAP2 VCPIP1
RESF1 ATP6V1G1P3 ELAC1 CEP68 IL18R1 TXNIP DCK PSMB8 PLEKHG1 ELF1 CARINH TCF25 CCDC6 ANXA2R NDUFAF1 RP11-475E11.9 HMGB1P29 ARHGAP45 ZNF529 ZNF559 TMEM14EP OR4G3P RPS3AP30 MAP3K7 RP11-416L21.1
NCOA4 RP11-25H11.1 RSRP1 RPL23AP36 CMPK2 DOCK8 DUSP1 C17orf67 AC243945.1 BCR PBXIP1 RNF169 BMAL2 RPS3AP15 ANKRD27 SEPTIN6 SPN GRAP2 SELP SPAAR HVCN1 ZNF202 PECAM1 GPATCH2 MLLT10
FCRL3 ICAM2 RP11-227D13.2 AP003419.11 RP4-682C21.2 PIK3CG RHOH IL12RB1 RPSAP36 ELF4 C11orf21 SLC37A1 AKAP9 NCKAP1L RELL1 RP11-488L18.4 APBB1IP AC104651.2 SOS2 DOCK2 BIVM-ERCC5 TMEM131L RASA3 PPIAL4D PYGO2
NUDT4 RASGRP2 PRAC2 ZNF599 BCL11B IKZF1 PRKCH TRAPPC10 AC241585.1 RASSF1 TUBB1 TFAP2E PLCB2 STK4 CRBN LIMS1 GIMAP6 EEF1A1P15 AL034550.1 CASP10 JAK3 RGS18 TPM3P9 RPSAP33 RP11-56H16.1
BAHD1 SHANK3 CD93 MAX CTD-2370N5.3 RP4-583P15.15 CDPF1 RCSD1 STXBP2 ZNF609 CDK17 CSNK1A1P1 WIPF1 MSN DEF6 SMG1P2 TMC8 HEATR4 PPP3CC TLN1 GVINP1 DENND4A SERPINB1 ZNF516 PRKCB
STXBP3 ARHGDIB RP11-468E2.4 GRK2 GRAPL MACF1 AKNA ALOX12 RIPOR2 ARID5A STAG3 CAVIN2 SLC8B1 DDX11L2 DPY19L1P1 HAUS5 ARHGEF1 RPL39P5 REXO1L2P RP11-484D2.3 SMAP2 CARD8 FLI1 STRADB ATM
